Organism: Homo sapiens
Source: Enrichr library Rummagene kinases
Set type: gene sets mined from supplementary tables of open-access papers
Resource: https://rummagene.com/

Genes (37):
- ZBTB16 (zinc finger and BTB domain containing 16)
- NCOA6 (nuclear receptor coactivator 6)
- WWP1 (WW domain containing E3 ubiquitin protein ligase 1)
- MYH9 (myosin heavy chain 9)
- PML (PML nuclear body scaffold)
- TRAF6 (TNF receptor associated factor 6)
- SLC11A2 (solute carrier family 11 member 2)
- TIRAP (TIR domain containing adaptor protein)
- SH2B3 (SH2B adaptor protein 3)
- MYO1E (myosin IE)
- SP3 (Sp3 transcription factor)
- KAT6A (lysine acetyltransferase 6A)
- TPD52 (tumor protein D52)
- PPP3CB (protein phosphatase 3 catalytic subunit beta)
- PICALM (phosphatidylinositol binding clathrin assembly protein)
- PTPN22 (protein tyrosine phosphatase non-receptor type 22)
- PLCG2 (phospholipase C gamma 2)
- SFXN1 (sideroflexin 1)
- KMT2E (lysine methyltransferase 2E (inactive))
- RPA1 (replication protein A1)
- NCOR1 (nuclear receptor corepressor 1)
- STAT5A (signal transducer and activator of transcription 5A)
- TGFB1 (transforming growth factor beta 1)
- RB1 (RB transcriptional corepressor 1)
- RPS6 (ribosomal protein S6)
- TCEA1 (transcription elongation factor A1)
- PATZ1 (POZ/BTB and AT hook containing zinc finger 1)
- TIMP1 (TIMP metallopeptidase inhibitor 1)
- OSTM1 (osteoclastogenesis associated transmembrane protein 1)
- TGFB2 (transforming growth factor beta 2)
- MITF (melanocyte inducing transcription factor)
- VEGFA (vascular endothelial growth factor A)
- PBX1 (PBX homeobox 1)
- XRCC5 (X-ray repair cross complementing 5)
- TIPARP (TCDD inducible poly(ADP-ribose) polymerase)
- PRKDC (protein kinase, DNA-activated, catalytic subunit)
- TACC3 (transforming acidic coiled-coil containing protein 3)

Gene list: PMC3612528-NIHMS441326-supplement-1.pdf-8-MINK1 MINK1
Study: PMC3612528
